# structural constituent of active zone

Organism: Homo sapiens
Source: SynGO expert annotations, shown on human orthologs

Genes annotated directly (8):
- RIMBP2 (RIMS binding protein 2): (Cultured neurons, Genetic transformation, Antibody, Super resolution, Optical physiology) PMID 27671655
- ERC1 (ELKS/RAB6-interacting/CAST family member 1): (Cultured neurons, Genetic transformation, Electron Microscopy, Confocal, Whole-cell patch clamp, Western blot) PMID 27537483
- ERC2 (ELKS/RAB6-interacting/CAST family member 2): (Cultured neurons, Genetic transformation, Electron Microscopy, Confocal, Whole-cell patch clamp, Western blot) PMID 27537483
- BSN (bassoon presynaptic cytomatrix protein): (Intact tissue, Cultured neurons, Cell-free system, Genetic transformation, RNAi / shRNA, Over-expression, Antibody, Electron Microscopy, Protein-protein interaction) PMID 26793095; (Intact tissue, Genetic transformation, Super resolution, Wide-field fluorescence, Whole-cell patch clamp) PMID 21092861
- RIMS2 (regulating synaptic membrane exocytosis 2): (Cultured neurons, Genetic transformation, Electron Microscopy, Confocal, Whole-cell patch clamp, Western blot) PMID 27537483; (Cultured neurons, Genetic transformation, Confocal, Whole-cell patch clamp) PMID 21241895
- RIMS1 (regulating synaptic membrane exocytosis 1): (Cultured neurons, Genetic transformation, Confocal, Whole-cell patch clamp) PMID 21241895; (Cultured neurons, Genetic transformation, Electron Microscopy, Confocal, Whole-cell patch clamp, Western blot) PMID 27537483
- PCLO (piccolo presynaptic cytomatrix protein): (Intact tissue, Cultured neurons, Cell-free system, Genetic transformation, RNAi / shRNA, Over-expression, Antibody, Electron Microscopy, Protein-protein interaction) PMID 26793095
- CTBP2 (C-terminal binding protein 2): (Intact tissue, Genetic transformation, Electron Microscopy, Whole-cell patch clamp) PMID 26929012; (Intact tissue, Genetic transformation, Electron Microscopy) PMID 26929012

Identifier: GO:0098882
Parent terms: under structural constituent of presynapse
